Organism: Mus musculus
Source: Alliance of Genome Resources disease annotations
Evidence codes: IEA electronic annotation

Associated genes (1):
- Sv2a (synaptic vesicle glycoprotein 2a): implicated via orthology, IEA based on SV2A (Hsa)

Disease: developmental and epileptic encephalopathy 113
A developmental and epileptic encephalopathy that is characterized by severe early-onset recurrent epilepsy, which is worsened by treatment with levetiracetam and that has material basis in homozygous mutation in the SV2A gene on chromosome 1q21.
Identifier: DOID:0051085
Synonyms: DEE113
Parent terms: is a autosomal recessive disease; is a developmental and epileptic encephalopathy
